# PD179781

Organism: Homo sapiens
Source: Probes & Drugs

Targets (4):
- ADORA1 (adenosine A1 receptor): cellular pActivity 6.89
- ADORA2A (adenosine A2a receptor): cellular pActivity 6.41
- ADORA2B (adenosine A2b receptor): cellular pActivity 5.66
- ADORA3 (adenosine A3 receptor): cellular pActivity 6.53
